Set: Typhus Group Rickettsial Disease
Species: Homo sapiens
Database: Harmonizome dataset DisGeNET Gene-Disease Associations
Link: https://www.disgenet.org/browser/0/1/0/C0343758
Set type: disease
Association: gene-disease associations curated from genetic association studies
Measurement: genetic association by data aggregation from genome-wide association and other genetic association studies

Genes (8):
- CXCL2 (C-X-C motif chemokine ligand 2)
- CS (citrate synthase)
- DDT (D-dopachrome tautomerase)
- TRIT1 (tRNA isopentenyltransferase 1)
- HSPD1 (heat shock protein family D (Hsp60) member 1)
- CXCL1 (C-X-C motif chemokine ligand 1)
- ACTB (actin beta)
- P3H3 (prolyl 3-hydroxylase 3)
